# regulation of rRNA processing

Organism: Homo sapiens
Source: Gene Ontology annotations
Aspect: biological process
Evidence codes: IDA direct assay; IEA electronic annotation; IMP mutant phenotype; ISS sequence or structural similarity

Any process that modulates the frequency, rate or extent of rRNA processing.

Genes annotated directly (3):
- METTL18 (methyltransferase 18, RPL3 N3(tau)-histidine): involved in, IMP PMID:33693809
- USP36 (ubiquitin specific peptidase 36): involved in, IDA PMID:19208757; ISS; IEA
- YTHDF2 (YTH N6-methyladenosine RNA binding protein F2): involved in, IMP PMID:31815440

Further genes annotated to more specific terms (15):
BUD23 COPRS DIMT1 HEATR1 KAT2B NUDT16 PRMT5 RIOK1 RIOK2 SIRT7 TRMT112 UTP15 WDR43 WDR75 WDR77

Identifier: GO:2000232
Parent terms: is a regulation of gene expression; is a regulation of RNA metabolic process
Regulates: regulates rRNA processing
Child terms with annotated genes: negative regulation of rRNA processing (2); positive regulation of rRNA processing (13)
